# regulation of interleukin-4-mediated signaling pathway

Organism: Homo sapiens
Source: Gene Ontology annotations
Aspect: biological process
Evidence codes: IEA electronic annotation

Any process that modulates the frequency, rate or extent of interleukin-4-mediated signaling pathway.

Genes annotated directly (1):
- CD83 (CD83 molecule): involved in, IEA

Further genes annotated to more specific terms (5):
- PTPRC (protein tyrosine phosphatase receptor type C)
- CD300LF (CD300 molecule like family member f)
- PARP14 (poly(ADP-ribose) polymerase family member 14)
- PTPN2 (protein tyrosine phosphatase non-receptor type 2)
- CD40 (CD40 molecule)

Identifier: GO:1902214
Synonyms: regulation of IL-4-mediated signaling pathway; regulation of interleukin-4-mediated signalling pathway
Parent terms: is a regulation of cytokine-mediated signaling pathway
Regulates: regulates interleukin-4-mediated signaling pathway
Child terms with annotated genes: negative regulation of interleukin-4-mediated signaling pathway (2); positive regulation of interleukin-4-mediated signaling pathway (3)
